# LBX2 (ladybird homeobox 2)

Organism: Homo sapiens
Source: ChEA3 tissue library, heart
Content: genes co-expressed with the factor in samples of this tissue

Co-expressed genes (300):
SNX20, SEC14L4, ZNF596, RTN4RL2, CHRNB2, ADAMTS17, RBP5, RPH3AL, DHRS2, PABPC5, CYP4F29P, NWD1, RGSL1, FIGNL2, SLC7A4, RP4-673D20.3, FOXD1, FAM227B, APBA1, KRT8P50, MC1R, SLC13A3, WDFY4, KRT8P37, GOLM2P1,
MUCL1, KRT8P13, KRT8P42, CYP4F22, COL6A5, FKBP1C, OR2T3, RP11-359P18.7, RP11-146F11.3, OR5M7P, AC018442.1, KRT83, VN1R64P, OR2T34, MARK2P17, HDGFL1, KRT8P34, DBX1, OR10G9, AC009120.8, DRC1, FAM170A, WDR87, GPR32, SLC25A1P1,
RP11-510M2.4, KRT8P21, SYCN, RP11-209D20.2, GPR88, FEN1P1, MCHR1, RP11-578F21.4, RPL23AP75, WNT4, GLRA4, NMUR2, RP11-482L11.1, CALHM4, THSD1, HSPA8P5, MIA2, GP1BA, TRPM8, RP11-713H12.2, TLCD3B, ZNF239, ESPNL, AMER2, NFKBID,
BSN, FAM186B, GLB1L3, RP11-334L9.1, BANK1, OSM, TESK2, TRPV3, SH2D4B, ADAMTS7P3, OPRK1, RPSAP52, DPY19L2P3, ELMOD1, HOXA11, FPR2, ZNF177, SPATA33, SORCS2, SLC6A20, TAGAP, PACC1, SLAMF6, HTN1, TTLL10,
SLC10A6, TTLL11, RGL4, C7orf25, SLC14A2, RSKR, ABHD1, HOMER2, CYP27C1, ZNF112, F2, PTPN6, CTNNA2, CCHCR1, STPG1, ZNF350, DNALI1, SLC35E2A, TMEM218, QTRT2, SLC35D4, GMEB2, PPP1R1B, PTPRN2, TMEM200C,
STK31, ZNF584, SYK, ALOX5AP, KXD1, GRID2, NECTIN3, NCR3LG1, LRAT, SLC25A38, CUX2, MED19, EVC2, NACAD, LRRC8C, EPHB6, BIN2, IDH3B, CARD14, MAPK13, SALL4P5, SLC25A25, OLA1P3, CEP128, AGPAT3,
TRAPPC4, SPAG16, MRPS5, PRKCD, CHST14, H4C1, NIF3L1, KRT8P46, ZMIZ2, WDR72, EDC4, UVRAG, APLF, STX11, KLHL29, CFI, LEO1, MLLT3, RIC3, CLEC16A, ZNF513, PANK2, ZNF414, CDR2, CPT1C,
CYP17A1, NANOG, SLC11A2, HERC2P9, PLPP2, IFIT2, KBTBD6, AC087499.5, RSAD2, PKD1P6, OSBP2, ROCK1P1, DIP2A, ERCC6, INTS7, RNF19B, C15orf61, RPGR, MOB2, GTPBP1, ALG1L1P, MYBL1, IKZF3, ELFN1, NFATC1,
FKBP1A, CACTIN, SNW1, CSK, RAB3D, TRAF4, FAR2P1, TARBP2, GTF2E2, KIF3C, WRNIP1, GABBR2, PLCB2, WFDC1, ZBTB46, CC2D2A, NPTXR, PCGF1, DAPK3, SAMD9, TBCK, RP11-505K9.4, MTF1, LGI4, STAB2,
CRLF3, ADGRF1, KEAP1, RP11-5P22.1, STAG3L2, RASEF, PPIAP25, RIOX2, CCDC82, B4GALNT2, AFTPH, FHOD1, EEF1E1, SLC9A6, RGS2, DGKA, ADGRA3, HCLS1, SCNM1, KDM4A, WRAP53, PRDM5, NUP42, TRIM47, KAT7,
C5AR1, RAG2, MEN1, SMAD7, TAP2, CAPN10, MYD88, REXO1L6P, GOLGA6L4, CYP3A5, SNX14, MGST1, SCARA3, AC129778.2, MR1, NUDT22, ADH1A, STAMBP, ACSM2B, PRSS3, ACSM2A, TTC6, NAB2, GCOM1, SEMA7A,
PXK, RASSF2, TRIM22, SLC9A8, AGBL4, XAF1, NUP54, ZNF639, SLC6A9, FAM184A, ZDHHC18, ZNF671, DTNA, RUBCN, FAIM2, TMUB1, PTPRC, OPN4, KATNBL1, IRX3, PRSS22, LAMC2, DYNC2I1, SCRN3, LRRC37A2
